Organism: Mus musculus
Source: Alliance of Genome Resources curated wild-type expression
Aspect: anatomical structure

Genes expressed here (218):
- 0610005C13Rik: (TS25, RNA in situ); (TS28, RNA in situ)
- Aadac: (TS26, RNA in situ)
- Aadat: (TS26, RNA in situ)
- Aard: (TS28, RNA in situ)
- Abcf1: (TS28, knock-in reporter) PMID:28542262
- Acaa1b: (TS28, RNA in situ)
- Acaa2: (TS26, RNA in situ)
- Acadm: (TS26, RNA in situ)
- Acat2: (TS26, RNA in situ)
- Ace2: (TS26, RNA in situ)
- Acox1: (TS28, RNA in situ); (TS26, RNA in situ)
- Acsm1 (acyl-CoA synthetase medium-chain family member 1): (TS28, RNA in situ)
- Adamts4: (TS27, immunohistochemistry) PMID:21584905; (TS28, immunohistochemistry) PMID:21584905
- Adh1 (alcohol dehydrogenase 1 (class I)): (TS28, RNA in situ)
- Adk: (TS26, RNA in situ)
- Afm (afamin): (TS28, RNA in situ); (TS26, RNA in situ)
- Afp: (TS26, RNA in situ)
- Ak4: (TS26, RNA in situ)
- Akr1c6: (TS26, RNA in situ)
- Aktip: (TS26, RNA in situ)
- Aldh1a2 (aldehyde dehydrogenase family 1, subfamily A2): (TS26, RNA in situ)
- Aldh1l1: (TS28, RNA in situ)
- Aldh4a1: (TS26, RNA in situ)
- Aldh9a1: (TS26, RNA in situ)
- Aldob: (TS26, RNA in situ)
- Anpep: (TS26, RNA in situ)
- Apom (apolipoprotein M): (TS28, RNA in situ)
- App: (TS26, RNA in situ)
- Aqp1: (TS28, immunohistochemistry); (TS28, immunohistochemistry) PMID:18618131; 1 more
- Aqp11: (TS26, RNA in situ)
- Arhgap24: (TS26, RNA in situ)
- Ass1: (TS26, RNA in situ)
- Atp6v1e1: (TS26, RNA in situ)
- Bax (BCL2-associated X protein): (TS25, immunohistochemistry) PMID:22389723; (TS26, immunohistochemistry) PMID:22389723; 2 more
- Bcar1: (TS28, immunohistochemistry) PMID:9087448
- Bcl2: (TS28, immunohistochemistry) PMID:22389723; (TS26, immunohistochemistry) PMID:22389723; 2 more
- Bdh2: (TS28, RNA in situ)
- C1qbp: (TS28, RNA in situ)
- Ca12: (TS28, immunohistochemistry) PMID:14983512
- Ca2: (TS26, RNA in situ)
- Ca4: (TS28, RNA in situ); (TS26, RNA in situ)
- Casr: (TS26, RNA in situ)
- Ccdc198: (TS26, RNA in situ)
- Cdh1: (TS26, RNA in situ)
- Cdkn1c: (TS25, immunohistochemistry) PMID:11677056
- Cgref1: (TS28, RNA in situ)
- Cldn1: (TS26, RNA in situ)
- Cldn10 (claudin 10): (TS26, RNA in situ)
- Cldn2: (TS26, RNA in situ)
- Cldn6: (TS28, RNA in situ)
- Cldn8: (TS26, RNA in situ)
- Clrn3: (TS26, RNA in situ)
- Cpt1a: (TS26, RNA in situ)
- Cryl1: (TS28, RNA in situ)
- Cycs: (TS26, RNA in situ)
- Cyp27b1: (TS27, RNA in situ)
- Cyp2j5: (TS28, RNA in situ) PMID:10364221
- Dab2: (TS26, RNA in situ)
- Dld: (TS26, RNA in situ)
- Dlst: (TS26, RNA in situ); (TS28, RNA in situ)
- Dstyk: (TS28, immunohistochemistry) PMID:35216141
- Eci2: (TS28, RNA in situ)
- Eda2r: (TS28, immunohistochemistry) PMID:40650197
- Enpp2 (ectonucleotide pyrophosphatase/phosphodiesterase 2): (TS26, RNA in situ)
- Epha1: (TS28, RNA in situ) PMID:11519828
- Extl3: (TS26, RNA in situ)
- Ezr: (TS26, RNA in situ)
- Fabp3: (TS26, RNA in situ)
- Fbp1 (fructose bisphosphatase 1): (TS27, immunohistochemistry) PMID:22990596; (TS28, immunohistochemistry) PMID:22990596; 1 more
- Fbp2: (TS27, immunohistochemistry) PMID:22990596; (TS28, immunohistochemistry) PMID:22990596
- Fgfr1: (TS28, immunohistochemistry) PMID:35216141
- Fgfr2: (TS28, immunohistochemistry) PMID:35216141
- Fmo2: (TS28, RNA in situ)
- Folr1: (TS26, RNA in situ)
- Fxyd2: (TS26, RNA in situ); (TS28, RNA in situ)
- Gclc: (TS26, RNA in situ)
- Gcnt1: (TS26, RNA in situ); (TS28, RNA in situ)
- Gk: (TS28, RNA in situ)
- Glud1: (TS26, RNA in situ)
- Gm2a: (TS28, RNA in situ); (TS26, RNA in situ)
- Got2 (glutamatic-oxaloacetic transaminase 2, mitochondrial): (TS26, RNA in situ)
- Gpd1: (TS28, RNA in situ)
- Gpx6: (TS26, RNA in situ)
- Gsr: (TS26, RNA in situ)
- Gss: (TS26, RNA in situ); (TS28, RNA in situ)
- Gsta1: (TS28, RNA in situ); (TS27, RNA in situ)
- Gsta4: (TS26, RNA in situ)
- Hdc: (TS28, RNA in situ)
- Hmox1: (TS26, immunohistochemistry) PMID:37480265
- Hmox2: (TS26, immunohistochemistry) PMID:37480265
- Hnf4a: (TS28, RNA in situ); (TS28, RNA in situ) PMID:18803630; 3 more
- Hoxa13 (homeobox A13): (TS26, RNA in situ)
- Hpgd: (TS28, immunohistochemistry) PMID:20448048; (TS28, RNA in situ)
- Hsd3b5 (hydroxy-delta-5-steroid dehydrogenase, 3 beta- and steroid delta-isomerase 5): (TS26, RNA in situ); (TS28, RNA in situ)
- Idh1: (TS26, RNA in situ)
- Idh3a: (TS26, RNA in situ)
- Igsf5: (TS26, RNA in situ)
- Itga7: (TS28, RNA in situ)
- Itga8: (TS28, immunohistochemistry) PMID:40101650
- Itln1: (TS28, immunohistochemistry) PMID:15222482
- Kcnj1: (TS28, RNA in situ)
- Kcnj15: (TS26, RNA in situ)
- Kcnj16: (TS26, RNA in situ)
- Krt8: (TS26, RNA in situ)
- Lig1: (TS28, RNA in situ)
- Limk2: (TS28, immunohistochemistry) PMID:16399995
- Lmo4: (TS28, immunohistochemistry) PMID:15805422; (TS28, knock-in reporter) PMID:15805422
- Lrp2: (TS26, RNA in situ); (TS28, RNA in situ)
- Lrrk2: (TS28, RNA in situ) PMID:20403420
- Ly6a: (TS26, RNA in situ)
- Map2k2: (TS26, RNA in situ)
- Mapk1: (TS28, immunohistochemistry) PMID:35216141
- Mapk3 (mitogen-activated protein kinase 3): (TS28, immunohistochemistry) PMID:35216141
- Mdh1: (TS26, RNA in situ)
- Mmrn1: (TS28, RNA in situ)
- Mtor: (TS28, immunohistochemistry) PMID:35216141
- Napsa: (TS28, RNA in situ) PMID:11575428
- Nat8f1: (TS28, RNA in situ)
- Ndel1: (TS28, RNA in situ)
- Nr1h4 (nuclear receptor subfamily 1, group H, member 4): (TS28, RNA in situ)
- Ostf1: (TS28, knock-in reporter) PMID:28936620
- Pcbd1: (TS26, RNA in situ)
- Pcdh9: (TS28, immunohistochemistry) PMID:40650197
- Pdha1: (TS26, RNA in situ)
- Phpt1: (TS28, immunohistochemistry) PMID:19396692
- Pkd2: (TS28, immunohistochemistry) PMID:10770959
- Por: (TS28, RNA in situ)
- Ppm1l: (TS26, RNA in situ)
- Prdx1: (TS26, RNA in situ)
- Prdx5: (TS27, RNA in situ)
- Prodh2: (TS28, RNA in situ); (TS26, RNA in situ)
- Pter: (TS28, RNA in situ); (TS26, RNA in situ)
- Rbm47: (TS26, RNA in situ)
- Rcc1: (TS26, RNA in situ)
- Rorc (RAR-related orphan receptor gamma): (TS27, RNA in situ)
- Rsf1: (TS27, RNA in situ)
- Scpep1: (TS28, immunohistochemistry) PMID:16461364
- Sdhd: (TS26, RNA in situ)
- Slc10a6: (TS26, RNA in situ)
- Slc12a1: (TS26, RNA in situ)
- Slc12a8: (TS28, RNA in situ); (TS26, RNA in situ)
- Slc13a1: (TS28, RNA in situ); (TS26, RNA in situ)
- Slc13a3: (TS26, RNA in situ); (TS28, RNA in situ)
- Slc14a1: (TS26, RNA in situ)
- Slc14a2: (TS26, RNA in situ)
- Slc16a12: (TS26, RNA in situ)
- Slc16a7 (solute carrier family 16 (monocarboxylic acid transporters), member 7): (TS26, RNA in situ)
- Slc17a3: (TS26, RNA in situ); (TS28, RNA in situ)
- Slc18a1: (TS28, RNA in situ); (TS26, RNA in situ)
- Slc19a1: (TS26, RNA in situ)
- Slc1a4: (TS28, immunohistochemistry) PMID:15631009
- Slc22a1: (TS26, RNA in situ)
- Slc22a12: (TS28, RNA in situ); (TS26, RNA in situ)
- Slc22a13: (TS26, RNA in situ)
- Slc22a19: (TS28, RNA in situ); (TS26, RNA in situ)
- Slc22a2: (TS26, RNA in situ); (TS28, RNA in situ)
- Slc22a22: (TS28, immunohistochemistry) PMID:20448048
- Slc22a6: (TS26, RNA in situ); (TS28, RNA in situ)
- Slc22a7: (TS26, RNA in situ)
- Slc23a1: (TS28, immunohistochemistry) PMID:22990596
- Slc23a2: (TS26, immunohistochemistry) PMID:22990596; (TS25, immunohistochemistry) PMID:22990596
- Slc25a3: (TS26, RNA in situ)
- Slc25a30: (TS26, RNA in situ)
- Slc25a5: (TS26, RNA in situ)
- Slc27a2: (TS28, RNA in situ); (TS26, RNA in situ)
- Slc2a2: (TS26, RNA in situ)
- Slc33a1: (TS26, RNA in situ)
- Slc34a1 (solute carrier family 34 (sodium phosphate), member 1): (TS26, RNA in situ); (TS28, RNA in situ)
- Slc35a3: (TS26, RNA in situ); (TS28, RNA in situ)
- Slc35b1: (TS26, RNA in situ)
- Slc38a3 (solute carrier family 38, member 3): (TS26, RNA in situ)
- Slc38a5: (TS26, RNA in situ)
- Slc39a8: (TS26, RNA in situ)
- Slc3a1: (TS28, RNA in situ); (TS26, RNA in situ)
- Slc41a2: (TS26, RNA in situ)
- Slc43a2: (TS26, RNA in situ)
- Slc47a1: (TS28, RNA in situ); (TS26, RNA in situ)
- Slc4a11: (TS26, RNA in situ)
- Slc4a4: (TS28, RNA in situ); (TS26, RNA in situ)
- Slc5a1: (TS26, RNA in situ)
- Slc5a2: (TS28, RNA in situ); (TS26, RNA in situ)
- Slc60a2a: (TS28, RNA in situ)
- Slc67a1 (solute carrier family 67 member 1): (TS28, RNA in situ)
- Slc6a13: (TS26, RNA in situ); (TS28, RNA in situ)
- Slc6a15: (TS26, RNA in situ)
- Slc6a18: (TS26, RNA in situ); (TS28, RNA in situ)
- Slc6a19: (TS26, RNA in situ); (TS28, RNA in situ)
- Slc6a20b: (TS28, RNA in situ); (TS26, RNA in situ)
- Slc7a13 (solute carrier family 7, (cationic amino acid transporter, y+ system) member 13): (TS28, RNA in situ); (TS26, RNA in situ)
- Slc7a9: (TS28, RNA in situ); (TS26, RNA in situ)
- Slc8a1: (TS26, RNA in situ)
- Slc9a2: (TS26, RNA in situ)
- Slc9a3: (TS26, RNA in situ)
- Slco1a1: (TS28, RNA in situ); (TS26, RNA in situ)
- Slco1a6: (TS28, RNA in situ); (TS26, RNA in situ)
- Slco4c1: (TS26, RNA in situ)
- Snrpa1: (TS26, RNA in situ)
- Sord: (TS28, RNA in situ)
- Spp2 (secreted phosphoprotein 2): (TS28, RNA in situ)
- Steap2: (TS26, RNA in situ)
- Syne4: (TS26, RNA in situ)
- Tcn2: (TS28, RNA in situ)
- Timm8b (translocase of inner mitochondrial membrane 8B): (TS27, RNA in situ)
- Tinag (tubulointerstitial nephritis antigen): (TS26, RNA in situ)
- Tmem176a: (TS26, RNA in situ)
- Tmt1b: (TS28, RNA in situ)
- Tnnc1: (TS26, RNA in situ); (TS28, RNA in situ)
- Tns1: (TS28, immunohistochemistry) PMID:9087448
- Tpi1: (TS26, RNA in situ)
- Ttr: (TS26, RNA in situ); (TS28, RNA in situ)
- Ube2k: (TS28, immunohistochemistry) PMID:35216141
- Ugt1a2: (TS26, RNA in situ)
- Ugt1a6b: (TS26, RNA in situ)
- Ugt2b37: (TS28, RNA in situ)
- Uqcrc1: (TS26, RNA in situ)
- Vangl2: (TS28, immunohistochemistry) PMID:40101650
- Vil1: (TS26, RNA in situ)
- Vim: (TS28, immunohistochemistry) PMID:35216141

Further genes annotated to more specific terms (5):
Ace, Gsn, Ptpn12, Scin, Vill

Structure: renal proximal convoluted tubule
Identifier: EMAPA:28287
Parent terms: is a renal proximal tubule; part of cortical renal tubule of mature nephron group
Child terms with annotated genes: segment 1 of proximal tubule (44); segment 2 of proximal tubule (57)
